encephalopathy, progressive, early-onset, with episodic rhabdomyolysis
Homo sapiens, GenCC gene-disease validity submissions

Identifier: MONDO:0032681

Genes (1):
- TRAPPC2L (trafficking protein particle complex subunit 2L): limited (autosomal recessive, Ambry Genetics); strong (autosomal recessive, Labcorp Genetics (formerly Invitae)) PMID:30120216 PMID:32843486; limited (autosomal recessive, G2P) PMID:30120216 PMID:32843486; moderate (autosomal recessive, PanelApp Australia) PMID:30120216 PMID:32843486
